Organism: Mus musculus
Source: miEAA, miRTarBase mature

microRNAs (1):
- mmu-miR-134-5p

microRNA set: Limk1
